FBXO family protein binding
Gallus gallus, Gene Ontology annotations

Binding to a member of the FBXO protein family. Members of this family have an F-box protein motif of approximately 50 amino acids that functions as a site of protein-protein interaction.

Identifier: GO:0098770
Parent terms: is a protein binding
Aspect: molecular function
Evidence codes: IEA electronic annotation

Genes annotated directly (1):
- CDK6 (cyclin dependent kinase 6): enables, IEA
